Organism: Homo sapiens
Source: Harmonizome dataset GO Biological Process Annotations 2025
Set type: biological process
Association: gene-biological process associations from curated gene annotations
Measurement: association by literature curation

Genes (45):
- SLC19A2 (solute carrier family 19 member 2)
- SLC19A3 (solute carrier family 19 member 3)
- MMAB (metabolism of cobalamin associated B)
- PANK4 (pantothenate kinase 4 (inactive))
- ST20-MTHFS (ST20-MTHFS readthrough)
- SLC25A32 (solute carrier family 25 member 32)
- MTHFD2L (methylenetetrahydrofolate dehydrogenase (NADP+ dependent) 2 like)
- CLSTN3 (calsyntenin 3)
- MTR (5-methyltetrahydrofolate-homocysteine methyltransferase)
- AMN (amnion associated transmembrane protein)
- AASDHPPT (aminoadipate-semialdehyde dehydrogenase-phosphopantetheinyl transferase)
- SP8 (Sp8 transcription factor)
- SLC46A1 (solute carrier family 46 member 1)
- SLC25A19 (solute carrier family 25 member 19)
- SLC2A3 (solute carrier family 2 member 3)
- SLC52A1 (solute carrier family 52 member 1)
- SLC19A1 (solute carrier family 19 member 1)
- CUBN (cubilin)
- GSTO1 (glutathione S-transferase omega 1)
- PANK2 (pantothenate kinase 2)
- FLAD1 (flavin adenine dinucleotide synthetase 1)
- DHFR2 (dihydrofolate reductase 2)
- NNMT (nicotinamide N-methyltransferase)
- MTHFD2 (methylenetetrahydrofolate dehydrogenase (NADP+ dependent) 2, methenyltetrahydrofolate cyclohydrolase)
- MCCC1 (methylcrotonyl-CoA carboxylase subunit 1)
- MTRR (5-methyltetrahydrofolate-homocysteine methyltransferase reductase)
- SHMT1 (serine hydroxymethyltransferase 1)
- RFK (riboflavin kinase)
- VNN1 (vanin 1)
- SLC52A2 (solute carrier family 52 member 2)
- SLC52A3 (solute carrier family 52 member 3)
- ABCD4 (ATP binding cassette subfamily D member 4)
- SLC2A1 (solute carrier family 2 member 1)
- SLC25A42 (solute carrier family 25 member 42)
- GSTO2 (glutathione S-transferase omega 2)
- SLC25A16 (solute carrier family 25 member 16)
- FPGS (folylpolyglutamate synthase)
- HLCS (holocarboxylase synthetase)
- MMACHC (metabolism of cobalamin associated C)
- MMAA (metabolism of cobalamin associated A)
- PLPBP (pyridoxal phosphate binding protein)
- MMADHC (metabolism of cobalamin associated D)
- VNN2 (vanin 2)
- SLC23A1 (solute carrier family 23 member 1)
- DHFR (dihydrofolate reductase)

Gene set: water-soluble vitamin metabolic process
The chemical reactions and pathways involving any of a diverse group of vitamins that are soluble in water. (Gene Ontology, GO_0006767)
Link: http://amigo.geneontology.org/amigo/term/GO:0006767
